Organism: Rattus norvegicus
Source: Alliance of Genome Resources disease annotations
Evidence codes: IEA electronic annotation

Associated genes (1):
- Scnm1 (sodium channel modifier 1): implicated via orthology, IEA based on SCNM1 (Hsa)

Disease: orofaciodigital syndrome XIX
An orofaciodigital syndrome that is characterized by tongue nodules; dental anomalies including congenital absence or abnormal shape of incisors; narrow, high-arched or cleft palate; retrognathia; and digital anomalies that has material basis in homozygous mutation in the SCNM1 gene on chromosome 1q21.
Identifier: DOID:0060960
Synonyms: OFD19; OFDS XIX; ORAL-FACIAL-DIGITAL SYNDROME, TYPE XIX; OROFACIODIGITAL SYNDROME 19
Parent terms: is a autosomal recessive disease; is a orofaciodigital syndrome
